Organism: Homo sapiens
Source: Harmonizome
Gene-disease associations curated from genetic association studies

## birth weight and serum triglyceride concentration
disease cluster belonging to disease group other (Genetic Association Database)
Genes: NPY

## chlamydophila infections; coronary disease
disease cluster belonging to disease group infection (Genetic Association Database)
Genes: APOE

## heart diseases; hypercholesterolemia; hypertension
disease cluster belonging to disease group cardiovascular (Genetic Association Database)
Genes: APOE, CETP, F2, LIPC, NOS3, SERPINE1

## lupus erythematosus, systemic; photosensitivity disorders
disease cluster belonging to disease group immune (Genetic Association Database)
Genes: HLA-G

## increased platelet aggregability
disease cluster belonging to disease group hematological (Genetic Association Database)
Genes: ITGB3

## defective dr beta 4 chain expression to the hla-drb1 gene
disease cluster belonging to disease group other (Genetic Association Database)
Genes: HLA-DRB4

## apoplexy; cardiovascular diseases; ischemia; stroke
disease cluster belonging to disease group cardiovascular (Genetic Association Database)
Genes: LTC4S

## papillary thyroid cancers.
disease cluster belonging to disease group cancer (Genetic Association Database)
Genes: BRAF

## carotid artery diseases; plaque, atherosclerotic
disease cluster belonging to disease group cardiovascular (Genetic Association Database)
Genes: AP3S2, EFL1, FSD2, MYOD1, SOX6

## leukemia, myeloid; translocation, genetic
disease cluster belonging to disease group cancer (Genetic Association Database)
Genes: FLT3, JAK2, KIT

## apoplexy; atrial fibrillation; brain ischemia; stroke
disease cluster belonging to disease group cardiovascular (Genetic Association Database)
Genes: F5

## adenoma; colonic neoplasms; colonic polyps; neoplasms, multiple primary; precancerous conditions
disease cluster belonging to disease group cancer (Genetic Association Database)
Genes: BRAF, KRAS

## triglycerides; atherosclerosis, coronary; lipids
disease cluster belonging to disease group metabolic (Genetic Association Database)
Genes: APOA5

## diabetes mellitus; diabetic nephropathies; diabetic nephropathy
disease cluster belonging to disease group unknown (Genetic Association Database)
Genes: ANKS1B

## osteoporosis-related phenotypes
disease cluster belonging to disease group metabolic (Genetic Association Database)
Genes: SCG2

## plasma fibrinogen levels
disease cluster belonging to disease group metabolic (Genetic Association Database)
Genes: FGB

## hiv infections; hiv seropositivity; [x]human immunodeficiency virus disease
disease cluster belonging to disease group infection (Genetic Association Database)
Genes: CCR5, HLA-B

## carcinoma, hepatocellular; cocarcinogenesis; hepatitis b, chronic; liver neoplasms
disease cluster belonging to disease group cancer (Genetic Association Database)
Genes: TP53

## hyperlipidemias; myocardial infarction; obesity
disease cluster belonging to disease group metabolic (Genetic Association Database)
Genes: ADRB2, LTA, MTHFR, TNF

## abortion, spontaneous; abruptio placentae; placenta abruptio; pre-eclampsia; pregnancy complications, hematologic; thrombophilia
disease cluster belonging to disease group reproduction (Genetic Association Database)
Genes: F2, F5

## obesity; lipolysis
disease cluster belonging to disease group other (Genetic Association Database)
Genes: LIPE

## non-st-elevation acute coronary syndromes
disease cluster belonging to disease group cardiovascular (Genetic Association Database)
Genes: ACE

## gastritis; lymphatic diseases
disease cluster belonging to disease group unknown (Genetic Association Database)
Genes: IL1B, IL1RN

## activated protein c resistance; thromboembolism; thrombophilia; venous thrombosis
disease cluster belonging to disease group cardiovascular (Genetic Association Database)
Genes: F5

## behcet syndrome; uveitis, intermediate
disease cluster belonging to disease group immune (Genetic Association Database)
Genes: CTLA4

## carcinoma, squamous cell; head and neck neoplasms; neoplasms, second primary
disease cluster belonging to disease group cancer (Genetic Association Database)
Genes: GSTM1, GSTP1, GSTT1, TP73

## brain diseases; muscular dystrophies
disease cluster belonging to disease group neurological (Genetic Association Database)
Genes: POMT1, POMT2

## menopause (age at onset)
disease cluster belonging to disease group reproduction (Genetic Association Database)
Genes: ARHGEF7, BRSK1, MCM8, KMT5C, TMEM150B

## chlamydia infections; macular degeneration
disease cluster belonging to disease group infection (Genetic Association Database)
Genes: CFH

## radiation-induced damage to normal tissues
disease cluster belonging to disease group cancer (Genetic Association Database)
Genes: TGFB1


Collection: GAD Gene-Disease Associations
